Organism: Schizosaccharomyces pombe
Source: PomBase single-locus phenotype annotations

Genes whose perturbation gives this phenotype (5):
- rad3 (ATR checkpoint kinase Rad3): rad3delta (deletion, Western blot assay) PMID:21084840
- rec12 (DNA topoisomerase type II (DSB-forming) Rec12/Spo11): rec12delta (deletion, Western blot assay) PMID:21084840
- tel1 (ATM checkpoint kinase): tel1delta (deletion, Western blot assay) PMID:21084840
- cdc2 (cyclin-dependent protein kinase Cdk1/Cdc2): cdc2-as (amino_acid_mutation, Not assayed or wild type, Western blot assay) PMID:36408846
- rec11 (meiotic cohesin complex STAG protein Rec11): rec11-5A (amino_acid_mutation, Not assayed or wild type, cell growth assay) PMID:25579976

Phenotype: decreased protein phosphorylation during meiotic cell cycle
A cellular process phenotype in which the phosphorylation of one or more specific proteins occurs to a lower extent than normal during the meiotic cell cycle.
Identifier: FYPO:0005577
Synonyms: reduced protein phosphorylation during meiotic cell cycle
Parent terms: is a decreased protein phosphorylation; is a abnormal protein phosphorylation during meiotic cell cycle
